# McKusick-Kaufman syndrome

Organism: Homo sapiens
Source: DISEASES (Jensen lab), knowledge channel; confidence from 1 to 5

A syndrome characterized by neonatal onset of genitourinary malformations, especially hydrometrocolpos, polydactyly, and, more rarely, heart or gastrointestinal malformations that has material basis in homozygous or compound heterozygous mutation in MKKS on 20p12.2.

Genes annotated directly (1):
- MKKS (MKKS centrosomal shuttling protein): confidence 5, MedlinePlus

Identifier: DOID:0111255
Synonyms: HMCS; hydrometrocolpos, postaxial polydactyly, and congenital heart malformation; hydrometrocolpos-postaxial polydactyly syndrome; hydrometrocolpos syndrome; MKKS
Parent terms: is a autosomal recessive disease; is a polydactyly; is a congenital heart disease; is a syndrome; is a uterine disease; is a Hydrocolpos; is a Multiple Abnormalities
